# cAMP catabolic process

Organism: Bos taurus
Source: Gene Ontology annotations
Aspect: biological process
Evidence codes: IEA electronic annotation

The chemical reactions and pathways resulting in the breakdown of the nucleotide cAMP (cyclic AMP, adenosine 3',5'-cyclophosphate).

Genes annotated directly: involved in, IEA (4):
PDE4A, PDE8B, PDE8A, PDE4C

Identifier: GO:0006198
Synonyms: 3',5' cAMP catabolic process; 3',5' cAMP catabolism; 3',5'-cAMP catabolic process; 3',5'-cAMP catabolism; adenosine 3',5'-cyclophosphate catabolic process; adenosine 3',5'-cyclophosphate catabolism
Parent terms: is a purine ribonucleotide catabolic process; is a cyclic nucleotide catabolic process; is a cAMP metabolic process
